Organism: Homo sapiens
Source: GenCC gene-disease validity submissions

Genes (1):
- FXN (frataxin): strong (autosomal recessive, Labcorp Genetics (formerly Invitae)) PMID:8596916 PMID:10533031; definitive (autosomal recessive, G2P) PMID:10633128 PMID:22409940

Disease: Friedreich ataxia 1
Identifier: MONDO:0100340
